Organism: Saccharomyces cerevisiae S288C
Source: Alliance of Genome Resources disease annotations
Evidence codes: IEA electronic annotation

Associated genes (1):
- GET4 (protein GET4): implicated via orthology, IEA based on GET4 (Hsa)

Disease: congenital disorder of glycosylation type IIy
A congenital disorder of glycosylation type II that is characterized by poor overall growth and global developmental delay with impaired intellectual development and that has material basis in compound heterozygous mutations in the GET4 gene on chromosome 7p22.
Identifier: DOID:0051052
Synonyms: CDG2Y; CDG IIy; CDGIIY
Parent terms: is a congenital disorder of glycosylation type II; is a autosomal recessive disease
